Set: tryptophan catabolic process to kynurenine
Species: Homo sapiens
Database: Harmonizome dataset GO Biological Process Annotations 2015
Description: The chemical reactions and pathways resulting in the breakdown of tryptophan into other compounds, including kynurenine. (Gene Ontology, GO_0019441)
Link: http://amigo.geneontology.org/amigo/term/GO:0019441
Set type: biological process

Genes (7):
- KYNU (kynureninase)
- TDO2 (tryptophan 2,3-dioxygenase)
- AFMID (arylformamidase)
- IDO1 (indoleamine 2,3-dioxygenase 1)
- AADAT (aminoadipate aminotransferase)
- KMO (kynurenine 3-monooxygenase)
- IDO2 (indoleamine 2,3-dioxygenase 2)
